MP_CLUBFOOT
Mus musculus, MSigDB 2026.2.Mm, Mammalian Phenotype Ontology

congenital deformation of the autopods; hind or forelimb foot is plantarflexed, inverted and adducted

Exact source: MP:0000576

Members (10):
Atp7a Fkbp8 Fras1 Frem2 Grip1 Haao Kynu Pitx1 Smoc1 Tcirg1
